GO term: energy reserve metabolic process
Species: Caenorhabditis elegans
Database: Gene Ontology annotations
Description: The chemical reactions and pathways by which a cell derives energy from stored compounds such as fats or glycogen.
Identifier: GO:0006112
Synonyms: energy reserve metabolism
Parent terms: is a energy derivation by oxidation of organic compounds
Child terms with annotated genes: glycogen metabolic process (25)
Aspect: biological process
Evidence codes: IMP mutant phenotype

Genes annotated directly (1):
- ogt-1 (UDP-N-acetylglucosamine--peptide N-acetylglucosaminyltransferase;protein O-GlcNAc transferase): involved in, IMP PMID:16051707

Further genes annotated to more specific terms (24):
- phkb-1 (Phosphorylase b kinase regulatory subunit)
- atg-18 (Autophagy-related protein 18)
- aagr-1 (P-type domain-containing protein)
- epg-6 (Ectopic P granules protein 6)
- lgg-3 (Ubiquitin-like protein atg-12)
- epg-7 (Autophagy-related protein 11 C-terminal domain-containing protein)
- gyg-1 (Glycogenin-1)
- phka-1 (Phosphorylase b kinase regulatory subunit;putative phosphorylase b kinase regulatory subunit alpha)
- aagr-3 (Glucosidase II subunit alpha)
- pygl-1 (Alpha-1,4 glucan phosphorylase)
- gsy-1 (Glycogen)
- aagr-2 (P-type domain-containing protein)
- atg-10 (Ubiquitin-like-conjugating enzyme ATG10)
- T04A8.7 (1,4-alpha-glucan branching enzyme)
- D1005.2 (UTP--glucose-1-phosphate uridylyltransferase)
- atg-2 (Autophagy-related protein 2)
- pqm-1 (Zinc finger transcription factor pqm-1)
- rml-1 (UTP--glucose-1-phosphate uridylyltransferase)
- gyg-2 (glycogenin glucosyltransferase)
- oga-1 (protein O-GlcNAcase)
- D2085.7 (Integrase)
- agl-1 (Glycogen debranching enzyme)
- atg-3 (Ubiquitin-like-conjugating enzyme ATG3)
- phkg-1 (Protein kinase domain-containing protein;phosphorylase kinase)
